PMC9381216-OMCL2022-2775433.pdf-12-PDK4 PDK4
Homo sapiens, Enrichr library Rummagene kinases

Study: PMC9381216
Set type: gene sets mined from supplementary tables of open-access papers
Resource: https://rummagene.com/

Genes (19):
SLC25A4 LONRF2 ABCA8 PTN FNDC5 MAMDC2 COL4A5 CKB FHL1 SRPX ZBTB16 PINK1 RAI2 RGS5 MYOT PPP1R1A SORBS2 TMEM100 PPP1R3C
